RPL39P5
Homo sapiens, miEAA, NPInter mature

microRNAs (2):
- hsa-miR-145-3p
- hsa-miR-219a-5p
